# telomerase RNA localization to Cajal body

Organism: Canis lupus familiaris
Source: Gene Ontology annotations
Aspect: biological process
Evidence codes: IEA electronic annotation

A process in which telomerase RNA (TERC) is transported to, or maintained in, a Cajal body.

Genes annotated directly (1):
- WRAP53 (WD repeat containing antisense to TP53): involved in, IEA

Identifier: GO:0090671
Parent terms: is a RNA localization to Cajal body; is a telomerase RNA localization
